Organism: Sus scrofa
Source: Gene Ontology annotations
Aspect: biological process
Evidence codes: IEA electronic annotation; ISS sequence or structural similarity

Genes annotated directly (1):
- SOX11 (SRY-box transcription factor 11): involved in, ISS; IEA

Genes annotated directly: involved in, IEA (8):
- HMGA2 (high mobility group AT-hook 2)
- GJA1 (gap junction protein alpha 1)
- NR2E1 (nuclear receptor subfamily 2 group E member 1)
- MIR320 (microRNA mir-320)
- PTPRC (protein tyrosine phosphatase receptor type C)
- TERT (telomerase reverse transcriptase)
- KDM1A (lysine demethylase 1A)
- LOC102165761 (heterogeneous nuclear ribonucleoprotein U)

Further genes annotated to more specific terms (6):
TGFBR1, FERMT2, VEGFC, THPO, TGFB1, KAT7

GO term: positive regulation of stem cell proliferation
Any process that activates or increases the frequency, rate or extent of stem cell proliferation.
Identifier: GO:2000648
Parent terms: is a positive regulation of cell population proliferation; is a regulation of stem cell proliferation
Regulates: positively regulates stem cell proliferation
Child terms with annotated genes: positive regulation of hematopoietic stem cell proliferation (2); positive regulation of mesenchymal stem cell proliferation (4)
